GO term: signaling adaptor activity
Species: Danio rerio
Database: Gene Ontology annotations
Description: The binding activity of a molecule that brings together two or more molecules in a signaling pathway, permitting those molecules to function in a coordinated way. Adaptor molecules themselves do not have catalytic activity.
Identifier: GO:0035591
Synonyms: signaling protein recruiting activity; signalling adaptor activity
Parent terms: is a protein-macromolecule adaptor activity
Child terms with annotated genes: MAP kinase scaffold activity (9); signaling receptor complex adaptor activity (24)
Aspect: molecular function
Evidence codes: IBA biological aspect of ancestor; IEA electronic annotation; ISS sequence or structural similarity

Genes annotated directly (1):
- gpr161a (G protein-coupled receptor 161a): enables, ISS

Genes annotated directly: enables, IBA (23):
traf2b, gab3, dok2, traf1, dok1a, scrib, sla2a, dok3, nck1b, gab1, card9, abi3a, abi3b, abi1a, card14, traf6, traf5, abi2b, nck1a, abi2a, abi1b, socs6a, wdr59

Genes annotated directly: enables, IEA (7):
irs2b, mavs, sarm1, sh2b2, sh2b3, stap2a, stap2b

Further genes annotated to more specific terms (29):
si:ch211-284e13.4, shank2b, frs2b, spata2, gnb1a, irs4a, spag9a, mapk8ip3, shank3b, mapk8ip1a, spag9b, tradd, gnb5a, sh3rf1, akap13b, si:dkey-17m8.1, grb10b, irs1, gnb3a, frs3, gnb5b, gnb2, mapk8ip1b, frs2a, irs4b,
magi2a, si:ch73-335l21.1, gnb4b, mapk8ip2
